feminization of germline WBPhenotype:0000682
Caenorhabditis elegans, WormEnrichr library Phenotypes WormBase 2018

Set type: genes associated with a phenotype

Genes (21):
- egl-32
- fbf-1 (Fem-3 mRNA-binding factor 1)
- fbf-2 (Fem-3 mRNA-binding factor 2)
- fem-3 (Sex-determination protein fem-3)
- fog-1 (RRM domain-containing protein)
- fog-2 (F-box domain-containing protein)
- fog-3 (Anti-proliferative protein domain-containing protein)
- gld-1 (Female germline-specific tumor suppressor gld-1)
- gld-3 (Defective in germ line development protein 3)
- laf-1 (ATP-dependent RNA helicase laf-1)
- let-513
- lin-45 (Raf homolog serine/threonine-protein kinase)
- mpk-1 (Mitogen-activated protein kinase mpk-1)
- oops-1 (OOcyte Partner of Spe-11 (oops-1))
- rpn-10 (26S proteasome non-ATPase regulatory subunit 4)
- sel-10 (F-box/WD repeat-containing protein sel-10)
- sog-10
- tra-2 (Sex-determining transformer protein 2)
- ufd-2 (Ubiquitin conjugation factor E4 ufd-2)
- vbh-1 (RNA helicase)
- vps-33.2 (Vacuolar protein sorting-associated protein 33B)
